Organism: Homo sapiens
Source: ChEA3 tissue library, osteoblast
Content: genes co-expressed with the factor in samples of this tissue

Co-expressed genes (300):
GNRH1, ERRFI1, CREB5, COXFA4L2, BMP6, KCTD9, ENKUR, B4GALT4, HSD3B7, CD55, B4GALT1, KCTD11, NDRG1, PTHLH, FGL2, NXPH4, CRLF1, DLK1, KRT33B, GLYATL2, ZDHHC6, UAP1, PPP1R14C, PTPRH, CA9,
TREM1, ERO1A, BPNT2, ISM2, TEK, NTS, TAF9B, SLAMF9, IGLON5, WNT9A, RP11-618M23.1, RP11-155G14.5, RP11-61L23.2, DLX4, DLX3, RP1-229K20.5, OFD1P5Y, CREG2, PFKFB3, IL13RA2, ENO2, GFRA2, STK35, CH17-13I23.2, MMP10,
GRB14, CAMKK1, ITPR1, TPBGL, GLYATL1, EFNA3, KISS1R, CNOT8, KDM7A, RET, PIGCP1, ANPEP, FEM1C, IGSF9B, PCOLCE2, IFNE, SPINT4, MMP19, SLC6A4, MGAT5, LCE3D, RPL17P50, LINC03040, CTB-60B18.17, C2orf72,
NMNAT2, ARFGEF3, TIMP3, CGB3, C10orf90, SLC16A1, ZP1, LRRC8C, COL22A1, SYT7, RP11-441M10.1, HILPDA, ATG9B, NPTX1, MCHR1, S100B, CTB-60B18.15, ADRA2B, RGS20, GABBR2, DHRS9, OR1J4, SERPINE1, OLFM1, PLAT,
MUC13, CFAP20DC, ANKRD37, LHB, IL33, LXN, CTB-60B18.6, TCAF2P1, GPR146, C1QL3, BICDL2, RP11-304F15.5, MXI1, GYS1, NTF4, CASKIN1, CTAGE6, F3, CFAP96, GPI, LLPHP1, RP11-686N4.1, TSPY2, OR1J2, AC008694.3,
KRT18P56, SLC38A5, DNASE1L3, SRD5A3, P4HA1, RP4-657E11.10, KDM3A, IGFBP3, NIM1K, SPAG4, XXBAC-BPG541D20.6, XXBAC-BCX360G3.2, XXBAC-BPG554J19.2, INSIG2, NR1D1, SYTL3, VLDLR, KBTBD2, ZNF541, ADPRHL1, EEF1A2, MTND2P19, RP11-432I13.6, CHD1L, WFDC3,
GADD45B, LCN1, SDAD1P4, SPRY3, PAICSP6, BIRC2, SMOC1, PIGA, BHLHE40, CCT6P4, ADGRL4, PDE4C, PGF, TSKS, MNMIP1, PLA2G2A, PRELP, EIF4EP4, SLC2A13, CFAP44, DAW1, ATP1A3, FAM13A, KCNMA1, AKR7A2P1,
BTG1, ANGPTL4, RHCG, GPER1, ARL6, PLOD2, C12orf56, CDA, SYNPO, UBL3, RP11-196G11.1, CTB-60B18.10, S100A10, LOX, TNS1, ALDOC, APLN, RAB40A, MT3, EGLN1, POFUT4, SLCO4A1, KRT8P43, ZNF395, PENK,
NR3C1, ADTRP, GOLGA1, BNIP3, PNMA2, VEGFA, CA12, WFIKKN1, GJC2, BZW1, PFKFB4, AQP10, KLF11, CTB-60B18.22, CLDN14, SLC2A5, GPAM, ABCB6, VKORC1, PSMC1P5, HLA-J, FAM162A, ACKR3, ICAM5, AC008264.4,
CD44, FGF11, GBE1, CRACR2B, PODXL, ALG1L2, CGB8, ADSS1, PICALM, GLYATL1P2, SGCB, PAQR9, ALK, KLF3, LRRC10B, OR2A5, LGI2, NIPAL3, ESM1, CD59, RORA, NDNF, RNF185, ARF6, CSPG5,
HLTF, PNMA1, OPN1SW, RIMKLA, BRD7P6, CDON, BMAL1, PTPN22, KCNA7, FGF2, CDK19, SERTAD2, ADGRG1, CLSTN1, ZNF474, SLC6A8, LY6K, MBTPS2, RNF122, PGK1, RP11-474D14.2, ADAM1A, HLA-G, OR4D6, AC069282.6,
STAMBP, AHNAK2, ITGA6, AKR7A3, TRH, OSCAR, FIBCD1, TENT4A, CGB2, QRFP, AGPAT4, LDHA, AC008268.2, PPP1R3G, PIP5KL1, RP11-491H9.4, CD300A, OR1Q1, HMOX1, STAC2, ARLN, RP11-291C6.1, RNF39, RP11-62H7.2, FERMT3

Transcription factor: KLF10 (KLF transcription factor 10)
